# myosin VI light chain binding (GO:0070856)

Organism: Homo sapiens
Source: miEAA, GO Annotations indirect mature

microRNAs (1):
- hsa-miR-1-3p
